Organism: Homo sapiens
Source: GTRD 20.06
Method: at least one ChIP-seq meta-cluster of the factor in the promoter, -1000 to +100 bp from the transcription start site

Bound genes (1774):
RMRP BAHCC1 NXT2 SATB1 SERINC5 ENSG00000258694 GANC MYLK3 ASH2L HYCC2 ENSG00000259370 NDRG1 AC023509.3 AC012307.1 ACTC1 NKIRAS1 AC110716.1 AOPEP VAMP2 TAF11 LIN28A TBCD ZNF408 ETV4 AP005329.3
SLC35B4 PGR VLDLR-AS1 ATG4A COQ5 ATPSCKMT SLC37A4 ANP32E TTN TCEANC2 MITF PSMC1 DIRC3 SLC12A7 DNAJB5P1 ARRDC3 RNU7-195P ARHGEF37 AP3S1 TCTN1 HDAC8 ENSG00000241754 GRM7-AS3 PPCDC WDFY3
ENSG00000269711 NUMA1 ENSG00000224032 BRD9P2 EPAS1 AC087292.1 CATSPER2P1 PLEC IFT74 LINC00339 ENSG00000272721 MC4R ZNF503 MLH1 ATP6V1A LIMCH1 NCKAP5-AS1 ENSG00000259171 ABR JPT1 ENSG00000228847 UBR1 CCNB1IP1 MTFR1L PANK3
RPPH1 SNRPD3 LINC00910 AC100871.2 CDIN1 CA1 ENSG00000279306 CLDN7 ANKRD42-DT AC019118.2 ENSG00000244167 GCNT2 TMCC3 TMEM67 C19orf38 FRMD3 TENT5C MED24 RPAIN AP000864.1 RPL7 RALGAPB ENSG00000259467 SETDB2 AL031429.2
TMT1B PRR14 SYVN1 SH2D5 ENSG00000261487 SASH1 HMG20A RPS18P4 DLGAP5 FAM161B MIR181A2HG AFF1 TICRR EPC2 AL359233.1 LCMT2 AP005137.2 CFAP68 RPL21 MRPL13 AC020891.2 CREB3L2 PSKH2 PDZRN3 MIR7973-2
PDCD4 ENSG00000257303 NUP62CL ZFYVE1 OXA1L-DT MAPK14 ABCB8 ORC1 KDM3A HIST1H3B HIBCH MRPL27 GREB1L ENSG00000213594 P3H2 FRMD4B UTP15 ARHGAP24 SMIM15 LINC01554 SEMA3C HUS1 POLR1G PSMD8 BRK1
LOC124904522 NBPF3 NUP88 BCAR3 HTR1A RNA5SP360 TIMM9 RNF145 NUDT4 ELMO1 NFRKB ACACB RNF125 CCDC107 SZT2 ENSG00000246100 CDC42EP5 ZC3H11A EWSR1 LARS1 DCAF8 CEP44 PFKP SPECC1 SLC39A1
ARMH2 AC064801.1 MON1B PLA2G6 RNF43 NAA50 GIPC1 ZNF672 YJU2B NUP153 UBE2S GABPB1 LINC02955 PARP2 ZNF486 ENSG00000228327 PNN FBXW11 ENSG00000224933 RNU6-398P ENSG00000177337 STIM1 ARV1 FIP1L1 LOC124904642
TSSK6 FUZ ERCC2 TXN LINC01278 DOCK2 WASF2 AP001775.2 BCL2L1 DOCK9 ADD1 CKS1B NEMP1 TMEM51 CHD1 AC004233.2 ACVR2A AC087623.1 SLC2A2 AL049795.2 C2CD3 CASP8 ENC1 SNORA24B FILIP1
ENSG00000233509 UBB MRPS12 CENPU ENSG00000225165 ENSG00000254732 MTCH1 MEIS2 ENSG00000223745 EP400P1 ERI2 ATP1A1 ZNF688 AC009145.3 FASTKD2 KDM8 RPL22 RHBDD3 PEA15-AS1 COA1 ENSG00000280440 ENSG00000239523 ALG1L2 LOC107986337 UBXN7-AS1
RNVU1-15 SCP2 DDX6 PAXBP1 NFKBIZ SERTM2 GORASP1 FOXP1 CREB1 TMEM244 LRRC51 EMSY-DT CHRNB1 YOD1 CHEK1 NUP42 EIF2B5 TRIM5 GNAL POPDC2 KAT5 TUBA3FP HOMER2 AC104534.1 KIF14
ENSG00000237945 NDUFA11 MYL3 SESN1 GPR39 ENSG00000272476 USP45 TMEM59 ANAPC10 BMP5 MIR133A1HG BAMBI CRACR2A TNPO3 LSG1 SLC2A8 RNU5A-1 ALG10 PIK3AP1 ENSG00000261604 ENSG00000244879 SLC22A13 SFRP5 ENSG00000254553 SMC3
SEMA4B ACLY ELOC C8orf44 SDCCAG8 DIXDC1 CMTM7 PCBD2 FSTL4 BLTP1 SORT1 BCAS3 ATP13A4 HERC2 FLJ20712 SORD AP3M1 ENSG00000254883 DHX38 SELENOH SLC9A1 NR2F2 SEPTIN7P13 TSTD2 TCF3
INHA ENSG00000260328 TBC1D4 TTF2 CTDSP1 STAT3 CDH8-AS1 Y_RNA INTS1 RAPGEF4-AS1 MIR4757 EMC7 HBP1 DNAH10 RPL17-C18orf32 URI1 ENSG00000283299 CARF ERAP1 CIDEB RNASE4 ENSG00000133961 LINC00365 KCNJ5-AS1 AC008676.1
RGS10 NOS3 GIT1 TBL1XR1 PLEKHA7 GUCD1 RPL18A HROB BUB1 EMSY ACIN1 CLN8 ENSG00000270024 AL513324.1 DYNC1LI1 STRA6 AC011815.2 PSMA3 RPL15 AC123595.2 ENSG00000242759 WDR24 CAMK2D KIFAP3 SLC4A5
IGFL4 CYB5B MROH8 HMGCR EHMT1 TRA2A TMEM102 ENSG00000272645 AARSD1 SPOP ENSG00000257221 CASD1 PSMA6 LINC03048 RNU5E-4P BUD31 ANXA6 PROSER2-AS1 ENSG00000279407 AL353771.1 CFL1 ZFYVE16 LL0XNC01-250H12.3 CCNC C4orf36
PDLIM1 ATP2B4 LOC100652758 SLX4IP EIF3K MDH1B ENSG00000272081 RCC1 MIB2 CSNK1A1 NF2 TUFM ENSG00000235944 TCP1 WASF1 TMEM63B CCDC117 RHEX ZBTB18 NPAT MIA2-AS1 RPUSD2 PHF12 TSPAN3 SPEG
HRC TMEM63C SGCB ENSG00000283201 ENSG00000266904 MIR548AW NMRAL1 RBBP5 ZNF827 RPLP0P10 SARS2 R3HDM1 GPR183 PSMD10 JUP ENSG00000268620 CDC26 ACAA1 TFPT ENSG00000265690 KCNQ1 SPARC FAM229B AC008897.2 C11orf21
ENSG00000267280 RPS2P57 CDADC1 TSNAXIP1 LSM8 PLOD2 FOXJ2 TTLL13 AC091059.1 IL17RC PDE9A EEF2 ENSG00000249096 CDCA2 C9orf85 LOC105370769 TANC1 ZNF236 STARD10 CLDN4 RILP CPSF2 PDE4D RBM26 GPR61
H3C6 DTHD1 PHB1 CD81 HEG1 ENSG00000258325 AL139288.1 PDCD7 SLC36A4 ENSG00000145391 PRKCI TRMT11 CAP1 TAF6 ZSCAN22 CLDND1-AS1 WDR6 CHD3 METTL3 PEX19 PPFIBP2 SNORA13 EGR2 RPL21P18 SH3BP4
TPI1P2 FAHD1 AL365356.4 EXOC8 ZBED5-AS1 AXL FSD2 ENSG00000229386 ENSG00000213981 ZRANB2 XPC ENSG00000261423 NCOA4 KIAA0586 TRAJ50 FBXL20 CDH17 MEF2C GDF9 TP53BP1 SLC35A4 REXO5 ANKRA2 CCDC124 ESYT1
ZNF785 SRI GPR19 RTN4R CNOT12 CCDC148 ITFG2 CYMP FLAD1 TMEM109-DT COXFA4 NDUFAF1 BRD8 TBC1D19 DMXL1 ADAMTS3 PTK2B NME5 PIK3C2A CBY1 CCDC162P FCHO2 SNHG3 MTBP BRCA1
SAMD4B TBC1D8 LOC124904542 TXNIP AC026202.2 RUNX1T1 SHB PIGP ENSG00000233674 GALK2 DDX19B PARAIL ATP6V1G2 AC009509.2 OSBPL10 TMEM223 BOD1 LINC02172 CCT7 GNL1 GPR153 SGPL1 EXTL2 ANKRD11 SPAST
BICD1 LINC02709 AC008125.1 AC096745.2 LINC02985 PSEN2 KIF20A DDX21 SLMAP ZNF143-AS1 ENSG00000271421 TMEM40 ENSG00000255583 GARS1 TRIM11 GRPEL2 SEMA4F VPS13B RPLP1 PHACTR4 FBXO16 LINC02123 RPLP0 NLGN1 ALDOA
PABPC4 GPR108 SNORD1C ERP44 PRPF31 ZNF346 NNMT MRPS27 ZDHHC4 ENSG00000174840 ENSG00000225727 P2RX6 ZFP36L1 ADORA1 C1orf105 TAF1B BANCR ENSG00000256134 ERBB2 MRPS30 EDEM1 SESTD1 PPP1R12B POLL AC005523.1
PYGM ENSG00000267740 ENSG00000258465 STAU2-AS1 GDAP1 SDCBP GSK3A RACK1 TMEM230 CTIF MIR9-1HG EFHB PSMD1 ZNF146 S100Z PRCC AL122035.2 MAP3K12 FAM227A SNORD101 PRR3 AEBP2 FEM1B ZFAND6 LRP2
LINC00881 MED4 KHDC4 USO1 ZC3H15 AHSA1 DYNC2I2 STK40 ZNF143 ENSG00000228015 RBM41 RBM24 RARB RN7SL571P EVA1A-AS ARHGEF3 MIR17HG AL121759.2 SH3BGR PDAP1 ZNF56P CDK6 ENSG00000261147 ZNF764 ENSG00000184220
MAGEL2 PDE7B CNPY4 ANGEL2 RNU6-547P CNOT1 FBXO38 ZNF622 TCAM1P SYNPO2L ENSG00000258404 ENSG00000256164 PAX6 EPM2AIP1 ZNF862 ABHD16A DSP RPF1 PRKACA LOC105274304 UPF2 TNK2 ENSG00000258674 EFR3B ATP1B3
CREB3L4 CWC15 MYOM1 ENSG00000249522 HSD17B10 ENSG00000256681 CALCRL CCDC141 ADAP2 PSD3 NEU1 HSPB1 MIATNB LUCAT1 ENSG00000242242 TEMN3-AS1 COPS7A GABARAP PTP4A3 DLG4 POLE3 MAP3K4-AS1 BNC2 COG5 MARCOL
SNHG4 SLC25A37 RUNX2 ZFYVE26 YARS1 ZNF268 AC005921.2 CYCS DAGLB ENSG00000232912 FRG1 ENSG00000151067 CLN5 LTB4R2 ABCA5 HADHA SH2B1 RGMB TRIM35 DERL1 FRYL NCKIPSD PRKAR1A NAPEPLD AP3S2
FEM1A FBH1 CA14 ENSG00000214439 ALDH1A2 ZNF48 RRAS STARD13 BCORL1 ADGRD1 BCKDHA WRAP53 DCLRE1B BCAR1 ABAT PRSS23 ASB2 PHIP CHEK2 AP005432.1 EME1 HACD2 ENG ENSG00000233108 MED8
ENSG00000279799 PLSCR1 MALAT1 HNRNPC TRAJ41 ZNF763 AQP4 TACO1 ZNF345 ENSG00000251537 PDGFRA ZNF3 ZBTB8B GLCCI1 EGLN2 ENSG00000279539 ENSG00000200741 ITGB6 MCF2L RPS27P16 ST6GALNAC2 ENSG00000260742 AC006566.1 BBOX1 ADAM22
METTL15 HNRNPA3P16 TRIM55 AP001107.3 PGBD4 USP7 GATAD2B GRIP1 MRPL24 SULF1 ZMYM4 MARCHF11-AS1 ATG101 AC005323.1 SH3RF2 TXNL4B DNM1L EML6 DPP9 SLC44A3-AS1 HRGP2 SRP54 DRC8 TNNT2 TMEM108
C16orf95-DT P4HB SIPA1L1-AS1 DACT1 TCEAL8 PARVA MACIR RPS2P31 EFCAB14 Z93930.2 TSC22D4 FANCA COPS4 PRADC1 ASPH MED7 AKAP11 TMEM144 GET3 ARL6IP5 ENSG00000187534 UBLCP1 ENSG00000279322 APBB3 APOBEC2
AMD1 ATPAF2 RNU6-169P TSLIG3B SLC46A3 KIAA0319 TMEM70 FAM219B ATP6V1G2-DDX39B ENSG00000279295 TP53 RNU7-124P MSS51 CENPF OXSR1 UGP2 NDUFB1 HSPBP1 NECTIN3 PKP4 C1QTNF1-AS1 SERPIND1 CCDC32 ERI3-IT1 CHD2
TAX1BP1-AS1 MYBPC1 MSH5 ACACA CYB5R1 UIMC1 C16orf95 IFI27L2 ENO3 MAPDA HSPD1 RERE GIT2 WDR45 CUTA HIBADH IFT140 AC103952.1 RSBN1 HSPE1 IREB2 AC002310.2 HSPA1A LOC105374428 SKIDA1
BCL11A GUF1 AL360012.1 ENSG00000267314 DNAJC8 ATXN2L LOC101928053 ENSG00000239351 ATP6V1D BX284668.6 C2CD5 TLR5 PRPSAP1 TACC2 PDXDC2P-NPIPB14P PTCH1 AL732323.1 IMP4 TUT1 DRC2 ULK4 ENSG00000279981 EFCAB7 ZNF790 LOC105376892
FGFR1 FBXO24 CRPPA ARRDC4 MIR548AP HAGH SPPL2A AC002310.4 BCO2 LINC01431 LINC01134 LOC105372480 HOXB6 KHSRP GREP1 PWWP2A AC124067.1 PTK2 ENSG00000261002 NGDN GIGYF2 PCMTD1 MTF1 MIR592 KDM4D
RPL7L1P8 RPL23A TOP1MT PPIL2 ERCC1 VTA1 RPS12 PSD2-AS1 AC027279.2 PLBD1 DCAF6 PCNX4-DT AP002802.1 GAPDHP53 CDK5 ENSG00000249085 RDH10 MSH5-SAPCD1 MTMR14 EMC4 MALSU1 WDR70 CRYBA2 AL592431.1 ALPK2
UXS1 LOC100506869 SMG7-AS1 ZNF503-AS2 AC007686.2 ESRRG GLUD1 ENSG00000255292 PTCD3 AP3D1 MCCC2 CLRN3 NOL4L AP2S1 FASTK ENSG00000245750 STRIP1 RN7SKP134 ST3GAL6 MRPL42P6 ID4 VGLL4 AC008443.3 SCHIP1 AC025280.1
DNAJA1 RPS6KB1 MBTPS1 FAM32A PPP1R13L HS3ST5 AC093249.2 C12orf76 ZDHHC7 ADGRL1-AS1 TSC22D1 AL137856.1 SCN5A ENSG00000228404 DCAF11 LOC105375743 RPL7AP35 RGS5 SLC16A1 SKA2 CFLAR-AS1 CFDP1 CDC42BPB CS TSACC
ARL14EP POLDIP3 SIRT4 ENSG00000271853 KDM2A AC125603.1 STRN4 WNT5A HAVCR2 NUFIP2 MYL12A AC010997.3 UNC45B ATG12 NIPBL DOCK5 NPPA TTC1 EIF2B4 NAB1 CCDC15 SSBP1 MMRN2 ENSG00000250900 ST3GAL3
EPOR ENSG00000247199 TGFBR2 LINC00970 ACYP2 ITFG2-AS1 RPUSD3 SNORD45C VTRNA1-1 CEP20 RPL32P3 ENSG00000228801 SUPT7L Z93241.1 KCTD9 TENT5C-DT ZNF565 NFIA-AS1 RPE CEP57L1 ZNF879 PDPN CEACAM16-AS1 ENSG00000197943 KNL1
COMMD10 USP41P TOM1L2 SNORD58B TMEM167B-DT SLC35E1 MIR5680 TMCC2 THG1L APPBP2 ENSG00000241397 SLC25A38 AL451085.1 CEP120 TMEM109 AP4B1 RPL27 RNU1-8P PITPNA DCTD AC010205.1 EIF5A ACSS3 RABGGTB ATP5PF
STK11IP ABHD17B PUS10 ENSG00000273269 SIRT2 ENSG00000228437 TARBP2 ENSG00000271086 AC013401.1 LINC00964 RAI14 AC040904.1 YAP1 SFXN5 PFKFB2 RPL7L1 EIF2S1 MBTD1 CHPT1 CPVL PARP1 SAE1 TTC32 CCDC13 TUBD1
ENSG00000267395 BSCL2 ZCCHC2 ZNF613 MAP3K13 FNIP2 UTP3 NXN UFSP2 AMOTL2 NAA38 ADNP2 CDK12 LYZL4 FTO RNF186 MAP4K4 ANG DNAAF6 AC015849.2 UQCRC2 UBAC2 NOD1 PPFIA1 ORAI3
GFI1B LTBP2 EBNA1BP2 PMVK RAPGEF4 ZBTB17 MCEMP1 MUS81 C10orf90 KBTBD2 CLIP1 EDA2R CREBL2 CCT3 NOCT ALOXE3 STAT2 HAPSTR1 FBXO8 WDR74 NDUFA12 KIF18A PLD1 CAST ANKRD6
AC103724.3 ZNF225 SREK1 ZNF112 AGR2 PWWP3A G3BP1 GOLM2 GABARAPL2 CDC40 DHX29 NFKBIL1 LTBP4 UBR2 HDGF EPCIP-AS1 ENSG00000105793 CLIC1 ZNF443 PSMC3 SLC8A1 BLZF1 TFEB CTSB PGBD5
NRL RNA5SP21 NUDCD3 PRPF4 RPL37 KIF26B SDHD PITHD1 SPICP4 SLC25A11 RANBP10 SLC30A3 AL157400.5 ENSG00000181222 MIR4729 ZNF687 MPPE1 GBA1 MCM3 NARS2 ENSG00000255508 ENSG00000227540 LRRIQ3 CCN2 SRGAP2
RNF103 ATG16L1 RHOC AFF3 CHST7 INVS NUP205 GOLGB1 LOC102724323 TTC28 INTS4 TBC1D9B G3BP2 CDCA3 VMP1 PRR11 RNF187 GANAB DLGAP1-AS6 PIPOX ARHGEF28 DHRS11 NDUFB3 RAMAC MBNL1-AS1
CNIH4 GPX6 ZNF542P ENSG00000249551 ANXA2R-AS1 ENSG00000236714 WDFY3-AS2 C1orf174 EXOC4 GAB3 AKAP2 SNORD42B UBXN6 E2F3 PPRC1 GC PPP2R2B SMG7 ENSG00000280987 RNASEH2C LARGE1 MICALL1 RPN2 LDB3 MYH7B
ZCCHC8 RNU6-746P CYP27A1 ARL4A GGA1 RUBCNL ZFHX3 GATAD2A MPV17L2 RIOK2 KLF6 ELP2 ENSG00000146147 EXOSC5 CDK6-AS1 FAM174B XPOTP1 IL23R METTL17 INO80E ENSG00000278864 ZNF277 TMEM200B SLC28A2-AS1 STARD4
PIH1D2 EIF5B PFKP-DT C1QTNF4 RIPK2 WIPF2 AL928654.2 OSGEPL1 ENSG00000271991 PCYT1B ENSG00000280734 AC009961.1 KLHL4 RPRD2 MKKS MAP2K5 CAPN15 PRMT5-DT POU6F2 AL392089.1 ENSG00000265758 UTP18 EHBP1 CFAP107 SEC23IP
RGS8 CAB39L PLXDC1 DISC1 AC004691.1 ALPK2-AS1 KPNA6 THAP1 RXRA EBAG9 SLC4A2 DDI2 NDUFA13 SORBS2 FHIP1B MIGA1 ASF1B SOX2-OT C19orf48P PLEKHA1 ZNF217 ENSG00000276991 H4C2 SMARCAL1 IL1R1
FDXACB1 SVIL VCPIP1 HIGD2A TFDP2 PCAT7 DAG1 PHLDB1 SLC4A1AP FAM117A RBM39 ZNF678 SNORD71 LINC03021 MPC2 ATG2A YKT6 RNU11 ATM TJP1 AC003991.1 SOS1 SLC16A7 NCAPD3 TRPM7
PKN3 SPIRE1 SSR3 PIK3R1 AKAP9 TMEM79 LONP2 LOC105374171 COX7A2L AC133106.1 RACGAP1 TTC13 RNU5E-6P CDHR3 ZFP90 ARMH4 GTF2H4 JOSD2 AL359715.1 TAF15 DLG5 RNU5E-1 PRMT5 RDUR VARS2
LINC02248 SNF8 ENSG00000184068 CYB5D1 AC023389.1 SLC34A2 ABLIM2 ZNF79 ENSG00000253784 ENSG00000120709 ARL14 DELE1 RNA5SP324 GNAI2 HSCB COX16 LNPK RFT1 ZNF266 COPS2 SNHG16 RHOBTB2 ST3GAL5 HDAC4 ASAH1
MTREX ULK3 ERICH1 ACVR2B GRK5-AS1 CORIN-AS1 RBM5-AS1 SHC1 OSGEPL1-AS1 TACC1 INTS7 PRPF38A ANKDD1B ARHGAP25 ERBB3 GDF2 RNU12 CALM2 ZBED5 STAG3L3 MIR5087 ACP3 ENSG00000205622 AC104506.1 RASAL2-AS1
SESN2 TEX2 AC242988.1 ADK MARS1 SLC5A1 IQCE PIH1D1 IL9 GYG1 ENSG00000213904 LOC105372295 SRRT LOC100289230 NME7 VAMP4 MFF-DT AP1M1 PLEKHS1 PDE4C MTIF3 MFF BRINP2 PGAP3 ENSG00000275294
AC012508.2 CLCNKA SMIM10L2A MARCHF7 MYH6 RNU4-40P AC011595.1 CCT5 SLC38A8 ARAP1 SRSF5 FER1L6-AS1 SUN1 ETFBKMT PPP6R3 LRCH4 WEE2-AS1 ENSG00000249112 DHX8 ZFYVE27 DONSON TTC21A RNF220 VPS39 ARMH3
H4C3 COL14A1 RAD18 KAT7 COQ3 JPT2 NCKAP1 ITGB3BP ENSG00000260173 ENSG00000263917 TESK2 AL731577.1 AC108448.1 BZW2 MRPS14 RASAL2 ENSG00000269107 MICAL3 RRN3P1 NUP155 JCHAIN OBSL1 SPSB4 AC007029.1 CSF1
CCDC174 BBIP1P1 RAB28 RBCK1 MTIF2 HIRIP3 GSPT1 NAPSA AC020719.1 BPGM AC243967.3 SLC12A8 OTUD3 POLR1A AC008641.1 CEP170 EIF4G2 CSNK2A1 RWDD1 SNORD95 ONECUT1 PCNX4 ACTR1A ENSG00000258636 TTC7B-AS1
LINC01066 CMAHP VIPAS39 PLIN2 ZSCAN16 SMG5 SNHG32 VPS25 ADAMTS7P4 ENSG00000259349 ITGB5 AP004609.3 MRPS30-DT AREG ANKRD50 ENSG00000257157 ZBTB4 ANKRD11-AS2 ENSG00000268870 NEBL SPATC1L VMAC KIAA1671 ARHGAP32 ATP5MC3
MAP1S RNU2-17P LDHB PSMB5 VMA22 MIR298 ITCH CBLB ZNF225-AS1 ITPRID2 MTF2 ATXN7L1 ENSG00000257252 EIF3F NCALD MRPL18 NR4A3 GID4 ANXA2R GBE1 PXN-AS1 HSPB7 OXA1L RPL22L1 YIF1A
MCEE ENSG00000245281 ENSG00000260537 MAP4K1 INKA2 RNF157 CXXC4 ENSG00000273015 ARPC2 SRCAP SNORD48 LIMS2 CCDC88C ZRANB2-DT RPL17 SPPL3 FRAT1 NRXN1 CELSR1 MFSD11 LINC02889 AC015802.4 SWSAP1 IFNAR1 MYL4
MTOR AC145285.3 TRIP10 AC119677.1 EDNRA PIM1 RNF167 IFT43 GSDMD MSL2 BCL9 BBS9 INSYN2B MIR7843 EIF4A2 TDH NIPAL1 CYSRT1 DAAM1 SCUBE2 DPYSL3 GCSIR SPRTN AC011731.1 SCYL3
FKBP10 TMEM204 PANK1 AC006116.9 MRPL11 CRTC2 RPL32P27 ZNF773 ANKRD42 CFAP57 MAGI3 EGF ENSG00000230427 CBX5 MCC ZNF45 FLVCR1 SPRED1 ENSG00000283485 MYNN MIR22HG RPS11 SNX17 HSPE1-MOB4 CCDC146
ZNF608 P3H4 TMED1 TIMM8B WWP2 CTNND1 TNFAIP2 MRPL3 HSD52 MARCHF1 NRDC PALLD UQCC6 SLC40A1 TNRC6C-AS1 PELI3 AC117944.1 PPP2R5B AL133387.2 RAB5A ORMDL1 AC109597.2 CSNK1D NCOA5 ACSF3
SEMA3A BMAL1 TSC1 TEFM SNAP25 CD101-AS1 Z99774.1 DPCD ABHD10 MRPS16 SPATA41 UQCRQ GNAS FBLN1 APTX NFKBIB PLK3 ACOX2 PBX1 AP3M2 SPINK5 RTL5 AKTIP BPNT1 SVEP1
RNU6-704P SSR2 TSG101 LOC124901020 CETN3-AS1 NHSL1 SF3B5 TENM2 CDK5RAP2 ENSG00000228624 MYBPHL LINC01409 NOP16 PPP1R35 GINM1 CUEDC2 ZRANB3 SP1 ENSG00000156273 TOMM40 PPFIA3 GLRX2 ZNF614 DCTN4 ARHGAP1
SZRD1 PPME1 ARIH1 SELENOP AC127002.2 VPS13B-DT LOC107985792 ARMH1 ENSG00000228242 SNRPD1 ODAD4 ENSG00000233672 PAFAH2 AL442638.1 MLLT1 ENSG00000254453 PMS1 ACTR5 CLDND1 COX6B1 IDH3A ACP6 NKAPD1 PEAK1

Factor: NKX2-5 (NK2 homeobox 5)
